# action potential

Organism: Homo sapiens
Source: Gene Ontology annotations
Aspect: biological process
Evidence codes: IBA biological aspect of ancestor; IDA direct assay; IEA electronic annotation; ISS sequence or structural similarity; TAS traceable author statement

A process in which membrane potential cycles through a depolarizing spike, triggered in response to depolarization above some threshold, followed by repolarization. This cycle is driven by the flow of ions through various voltage gated channels with different thresholds and ion specificities.

Genes annotated directly (11):
- AKAP6 (A-kinase anchoring protein 6): involved in, IDA PMID:11299204
- AKAP7 (A-kinase anchoring protein 7): involved in, IDA PMID:11299204
- CHRNA4 (cholinergic receptor nicotinic alpha 4 subunit): involved in, ISS
- CLN3 (CLN3 lysosomal/endosomal transmembrane protein, battenin): involved in, ISS
- KCNB1 (potassium voltage-gated channel subfamily B member 1): involved in, IDA PMID:19223394; IBA; IEA
- KCND2 (potassium voltage-gated channel subfamily D member 2): involved in, TAS PMID:11102480; IDA PMID:14980201; IBA
- KCNIP2 (potassium voltage-gated channel interacting protein 2): involved in, IDA PMID:14980201
- KCNMB2 (potassium calcium-activated channel subfamily M regulatory beta subunit 2): involved in, IDA PMID:10692449
- KCNMB3 (potassium calcium-activated channel subfamily M regulatory beta subunit 3): involved in, IDA PMID:10692449
- KCNMB4 (potassium calcium-activated channel subfamily M regulatory beta subunit 4): involved in, IDA PMID:10692449
- SCN8A (sodium voltage-gated channel alpha subunit 8): involved in, IDA PMID:29726066; IEA

Genes annotated directly: involved in, IBA (29):
- GNA11 (G protein subunit alpha 11)
- GNA14 (G protein subunit alpha 14)
- KCNA1 (potassium voltage-gated channel subfamily A member 1)
- KCNA10 (potassium voltage-gated channel subfamily A member 10)
- KCNA2 (potassium voltage-gated channel subfamily A member 2)
- KCNA3 (potassium voltage-gated channel subfamily A member 3)
- KCNA4 (potassium voltage-gated channel subfamily A member 4)
- KCNA5 (potassium voltage-gated channel subfamily A member 5)
- KCNA6 (potassium voltage-gated channel subfamily A member 6)
- KCNA7 (potassium voltage-gated channel subfamily A member 7)
- KCNB2 (potassium voltage-gated channel subfamily B member 2)
- KCNC1 (potassium voltage-gated channel subfamily C member 1)
- KCNC2 (potassium voltage-gated channel subfamily C member 2)
- KCNC3 (potassium voltage-gated channel subfamily C member 3)
- KCNC4 (potassium voltage-gated channel subfamily C member 4)
- KCND1 (potassium voltage-gated channel subfamily D member 1)
- KCND3 (potassium voltage-gated channel subfamily D member 3)
- KCNF1 (potassium voltage-gated channel modifier subfamily F member 1)
- KCNG1 (potassium voltage-gated channel modifier subfamily G member 1)
- KCNG2 (potassium voltage-gated channel modifier subfamily G member 2)
- KCNG3 (potassium voltage-gated channel modifier subfamily G member 3)
- KCNG4 (potassium voltage-gated channel modifier subfamily G member 4)
- KCNQ1 (potassium voltage-gated channel subfamily Q member 1)
- KCNQ2 (potassium voltage-gated channel subfamily Q member 2)
- KCNS1 (potassium voltage-gated channel modifier subfamily S member 1)
- KCNS2 (potassium voltage-gated channel modifier subfamily S member 2)
- KCNS3 (potassium voltage-gated channel modifier subfamily S member 3)
- KCNV1 (potassium voltage-gated channel modifier subfamily V member 1)
- KCNV2 (potassium voltage-gated channel modifier subfamily V member 2)

Genes annotated directly: involved in, IEA (6):
SCN2A, SCN3A, SCN11A, SCN9A, SCN4A, SCN1A

Complexes and other annotated entities (1):
- Kv4.2-KChIP2 channel complex: involved in, IDA PMID:14980201

Further genes annotated to more specific terms (62):
ANK2, ANK3, ASIC5, ATP1A1, ATP1A2, ATP1B1, CACNA1C, CACNA1D, CACNA1G, CACNA2D1, CACNB2, CAMK2D, CAV3, CHRNA1, CNTNAP1, DLG1, DMD, FGF12, GJA1, GJC1, GPD1L, GPER1, GRIA1, HCN2, HCN4,
KCNE1, KCNE2, KCNE3, KCNE4, KCNE5, KCNH2, KCNH6, KCNJ2, KCNJ3, KCNJ5, KCNJ8, KCNK16, KCNK2, KCNK4, KCNMB1, KCNN2, MTOR, MYH14, NEDD4L, NPR2, P2RX1, PKP2, RYR2, SCN10A, SCN1B,
SCN2B, SCN3B, SCN4B, SCN5A, SCN7A, SLC4A3, SLC8A1, SNTA1, SPTBN4, TRPM4, YWHAE, YWHAH

Identifier: GO:0001508
Parent terms: is a regulation of membrane potential
Child terms with annotated genes: neuronal action potential (22); cardiac muscle cell action potential (59); membrane depolarization during action potential (28); membrane repolarization during action potential (23); action potential propagation (3); action potential initiation (1); regulation of skeletal muscle contraction by action potential (1)
